# Nrsn1

Organism: Mus musculus
Source: miEAA, miRTarBase mature

microRNAs (6):
mmu-miR-201-5p, mmu-miR-7b-5p, mmu-miR-324-3p, mmu-miR-541-5p, mmu-miR-677-5p, mmu-miR-26a-5p
